500 genes down-regulated by SARS-CoV-2 in human Calu3 cells at 4h from GSE148729 mock polyA
Homo sapiens, Enrichr library COVID-19 Related Gene Sets 2021

Study: GSE148729
Set type: gene sets from coronavirus studies: infection signatures, host interactors and screen hits
Resource: https://maayanlab.cloud/covid19/

Genes (489):
ACOT8 ADCY2 AGTRAP AIFM2 AIP AK1 AKR1A1 AKR1B1 ALKBH6 ALKBH7 AMER3 ANAPC11 ANGPTL4 ANKRD16 ANXA13 ANXA2 APOE APRT AQP5 ARL2 AS3MT ATP6V0B ATP6V0E1 ATP6V1F AURKAIP1
BAD BANF1 BAX BCL2L12 BCL7C BEX5 BID BLOC1S1 BLVRB BNIPL BOLA2 BOLA2B BORCS7 BSCL2 CADPS CAPG CAPS CARD19 CBR1 CCDC167 CCDC61 CCNO CD320 CD63 CD68
CD82 CDC42EP5 CDHR4 CDKN2A CEBPD CENPM CENPV CFD CHCHD1 CHCHD2 CHCHD6 CIB2 CISD2 CISD3 CITED4 CKLF CLIC1 CLPP CLTB CLUL1 CMC1 COA3 COA4 COA5 COA6
COPE COPRS COX6A1 COX6B1 COX7C COX8A COXFA4 CPPED1 CRB3 CRIP2 CRLS1 CST3 CST6 CTNNBIP1 CTSH CTU1 CUEDC2 CX3CL1 CYBA CYCS CYSRT1 CYSTM1 DAD1 DCTPP1 DCXR
DEFB1 DMKN DNAAF1 DNAJC25-GNG10 DNLZ DNPEP DNPH1 DNTTIP1 DPM3 DRAP1 DRAXIN DRC12 DTYMK DYNLL1 DYNLRB1 DYNLT1 EAF2 EBF1 ECI1 EFHD2 EIF3CL EIF4EBP1 EMC7 EMC8 EMC9
EMG1 ENDOG ENSA ETFB ETHE1 EVA1B EXOSC4 EXOSC5 F8A1 FABP6 FAM110D FAM156B FAM89B FBLL1 FBXO2 FBXO27 FCGRT FDPS FDX1 FDX2 FFAR2 FIS1 FKBP2 FLYWCH2 FTL
FUOM GABARAP GADD45GIP1 GALK1 GEMIN7 GIPC1 GJB1 GOLT1A GPX4 GRIA1 GRIN2B GRM2 GTSF1 GUK1 HAX1 HES4 HLA-A HLA-B HLA-DQB1 HLA-DRB3 HMOX2 HOMER3 HSD17B8 HSPBP1 HSPE1
ICAM2 IER5L IFI27 IFI27L2 IFI35 IFI6 IFIT1 IFITM1 IFT43 IGFBP6 IGFBP7 INO80C IRF3 IRF7 ISCA2 ISG15 ISOC2 ITPA JAK3 JOSD2 JTB KCNIP3 KLHL34 KRT13 KRT14
KRT17 KRT19 KRT8 L3MBTL4 LAGE3 LAMTOR2 LGALS1 LMAN2 LOC102724594 LRRD1 LSM3 LSM7 LTC4S LYPLA2 MACROD1 MAGOH MANF MAPK8IP1 MARCKSL1 MCRIP1 MCRIP2 MDK MDP1 MEA1 METRN
MGMT MIEN1 MIF MIP MMEL1 MMP1 MPC1 MPC2 MPG MRO MRPL12 MRPL14 MRPL17 MRPL2 MRPL22 MRPL36 MRPL41 MRPL46 MRPL55 MRPL58 MRPS11 MRPS12 MRPS15 MRPS18A MRPS34
MS4A2 MSRB2 MT1G MTHFS MVD MXD3 MYDGF MZT2A MZT2B NAPRT NAXE NDUFA13 NDUFA7 NDUFA8 NDUFAF2 NDUFB10 NDUFB2 NDUFB7 NDUFB8 NDUFS7 NDUFS8 NFU1 NMB NME1 NME3
NOL12 NOP10 NOSIP NOXO1 NR2F6 NT5C3B NTHL1 NTMT1 NUDT14 NUDT16L1 NUDT22 OAZ1 OCIAD2 OPRK1 ORMDL2 OVCA2 OXGR1 PAGR1 PAM16 PARK7 PCDH11Y PCMT1 PCSK1N PDCD2L PDF
PDLIM2 PDXK PDZK1IP1 PFDN2 PFDN6 PFN1 PGP PHB1 PHLDA3 PHPT1 PIH1D1 PIN1 PIN4 PKIG PLA2G2C PLGRKT PMVK PNMT POLR2F POLR2G POLR2J POP7 POTEM POU5F1B POU6F2
PPIB PPP1R14B PPP1R35 PQBP1 PRADC1 PRDX4 PRDX5 PRELID1 PRR13 PRRG2 PRSS1 PRSS22 PRSS33 PSENEN PSG2 PSMA5 PSMA7 PSMB5 PSMB6 PSME2 PTS PXMP2 PYURF RABAC1 RAC3
RAMP1 RANBP1 RARRES2 RBAK-RBAKDN RBM42 RDH5 RFX4 RHOD RNASEH2C RPL12 RPL18 RPL18A RPL26L1 RPL35 RPP21 RPP25 RPP25L RPS19BP1 RPS9 RRAS RSAD2 RUNX3 S100A14 S100A16 S100A2
S100A6 SAC3D1 SAP18 SCAMP3 SCO2 SCOC SDF2L1 SDHAF1 SERF1A SERF2 SERPINF1 SF3B5 SFN SFTA2 SGSM1 SIRT2 SIVA1 SLC39A3 SLPI SLX1A SMCO4 SMIM22 SNRPB SNRPD2 SNRPG
SPATA24 SPINT2 SPP1 SPR SRA1 SSNA1 SSR2 SSR4 ST8SIA1 STRA6 SULT2A1 SURF1 SYNGR2 TACO1 TAF10 TESC TF TFPT TGFBR3L TIMM10 TIMM13 TIMM17A TIMM8B TLCD1 TM4SF18
TM4SF4 TMEM138 TMEM141 TMEM147 TMEM160 TMEM265 TMEM50B TMEM54 TMEM70 TMUB1 TNNT1 TOMM5 TP53I13 TPI1 TPRG1 TRADD TRAPPC1 TRAPPC5 TRAPPC6A TRIML2 TRMT112 TSEN34 TSPO TSR3 TTC1
TUBA4A TUSC2 TWF2 TXN2 TXNL4A TYMP U2AF1L4 UBE2S UBL5 UGT1A1 UPP1 UQCC2 UQCR10 UQCR11 UROD VGF VKORC1 VPS72 XKR9 YIF1A YIF1B ZCWPW2 ZFP82 ZMAT5 ZNF32
ZNF428 ZNF492 ZNF511 ZNF524 ZNF576 ZNF593 ZNF709 ZNF716 ZNF835 ZNF843 ZNHIT2 ZPLD1 ZPR1 ZYG11A
